GALC (Homo sapiens): relations recorded in curated interaction databases

GALC interacts with APBB1 (IntAct) [PMID 24284412]; CABP2 (BioGRID) [PMID 33961781]; CLEC11A (IntAct/BioGRID) [PMID 26186194, 28514442, 33961781]; CLTCL1 (BioGRID) [PMID 33961781]; CNKSR1 (BioGRID) [PMID 33961781]; CST7 (IntAct/BioGRID) [PMID 28514442, 33961781]; DNAJC17 (BioGRID) [PMID 33961781]; DNLZ (BioGRID) [PMID 33961781]; E2F1 (BIND) [PMID 12808131]; ECH1 (IntAct) [PMID 29426014]; ECI2 (IntAct) [PMID 29426014]; EEF2KMT (IntAct/BioGRID) [PMID 26186194, 28514442, 33961781]; ESS2 (IntAct/BioGRID) [PMID 28514442, 33961781]; FBXO45 (IntAct/BioGRID) [PMID 27173435]; GTF2H2C (IntAct/BioGRID) [PMID 26186194, 28514442, 33961781]; GTF2H2C_2 (IntAct/BioGRID) [PMID 26186194, 28514442, 33961781]; H1-2 (IntAct/BioGRID) [PMID 30021884]; HSPA5 (BioGRID) [PMID 33961781]; IER2 (BioGRID) [PMID 26186194, 33961781]; IGF2R (BioGRID) [PMID 33961781]; IKZF1 (IntAct/BioGRID) [PMID 28514442, 33961781]; MAX (BIND) [PMID 12808131]; MYC (BIND) [PMID 12808131]; NCOA5 (IntAct/BioGRID) [PMID 26186194, 28514442, 33961781]; NEDD1 (BioGRID) [PMID 33961781].
GALC interacts with NEURL4 (IntAct/BioGRID) [PMID 27173435]; OS9 (BioGRID) [PMID 33961781]; OTUD6B (IntAct/BioGRID) [PMID 26186194, 28514442, 33961781]; PLEKHA4 (BioGRID) [PMID 31091453]; PNMA2 (BioGRID) [PMID 33961781]; PRKN (BioGRID) [PMID 35256949]; RIGI (BioGRID) [PMID 32513696]; SOX2 (BioGRID) [PMID 34732716]; TAF1 (BIND) [PMID 12808131]; TMEM51 (IntAct/BioGRID) [PMID 26186194, 28514442, 33961781]; TRAF3 (BioGRID) [PMID 22792062]; TRMT11 (IntAct/BioGRID) [PMID 28514442, 33961781].